SCC-9
Homo sapiens, Harmonizome dataset GDSC Cell Line Gene Expression Profiles

disease: squamous cell carcinoma (Cell Line Ontology, CLO_0008969)

Set type: cell line
Association: gene-cell line associations by differential expression of gene across cell lines
Measurement: gene expression by microarray

High expression (136):
PIGO CREB3 TESK1 RNF38 DCTN3 SIGMAR1 TLN1 PGLYRP4 VCP MYH11 EXD2 GALT CBR4 ATOSB STOML2 CLTA NUDT2 SUSD6 ATG14 MAP3K9 GJB3 RHCG ZBTB1 FANCG CXCL11
FBXO34 NPR2 KLF10 IVL RECK KLK7 DSG3 PER1 KLHL2 ALOX15B CAB39 ACTR10 DSC3 UCHL3 PPP1R13L S100A7 XDH GJB5 GLTP SPRR1B ZNF750 KRT16 KRT14 FAT2 MRPS30
SRSF5 DDX42 DIS3 SAA1 SERPINB7 TTC17 VPS4B KLK8 LYPD3 FOXK2 GOLGA3 SEC31A PPP1R11 PRRG4 CLN5 EHBP1 ZFP36 OXCT2 LGALS7 KRT34 DUSP7 FAM135A EIF2S1 GAA ADAMTSL4
N4BP1 WNT7A S100A9 ASCC3 WDR45B TREM2 YIF1A GNE RHBDF2 KRT1 TLR2 CLCA2 DUOX1 CREBZF KRT17 CREG1 S100A8 PLEKHG3 SRCAP FBXL4 KRT81 PLCD1 GOLGA4 ZBTB25 ITGB4
CTNND1 CLCA4 KLK5 ADRB2 WHR1 NUP85 CALB1 ARHGEF4 RIN2 SOWAHC HEBP2 TUBD1 ECM1 ABCA12 MED6 TRIM29 FAM8A1 IPPK CELSR2 SOX15 RPS6KB1 ALPG NOD1 DNAI1 NDEL1
FN3KRP IRF6 NHLH2 SPRR1A DUSP10 THBD CCN6 TMPRSS15 TMBIM1 SLC7A5 IL1RN

Low expression (264):
MRPS11, MAPRE2, MAP3K12, PTPRO, UBL5, ERAL1, LRP2, SSTR2, MUC5AC, MRPS34, GAPDH, HNF4A, PRKAR2B, HTR2A, DOC2A, CHRNA6, VAMP1, IGFALS, CD53, NLK, ZNF407, ZNF280A, RNFT2, BAMBI, AMH,
ICA1, PTPRS, EFHC2, GRIA4, CD163, MRPL34, SARNP, MPP2, STXBP5L, PHTF1, POLR3K, DISC1, CTRL, ADAM20, CA10, AGPAT4, USP5, CNIH3, RGL1, NAV1, GABRG3, PROM1, TMEM97, AATF, SLC14A1,
VPREB3, TRPV5, LAMB4, OBSCN, AP3B2, FMO5, SPTBN5, IFT140, OR7A5, KCNJ5, NAT8B, STARD8, NKX3-2, HOXA6, NTNG1, FMO4, NSF, GPC4, LAG3, PFKFB4, MEOX1, RAD51C, PRLH, ITGAM, KCNQ3,
GNG3, ENPEP, KRTAP5-8, GZMK, CXCR4, CD38, NR0B1, F9, CRISP2, PCDH11X, SCN5A, PRRX1, FOLH1, SIGLEC6, XPNPEP2, CD48, MYL11, SLAMF1, ACACA, SMYD3, FBXL14, JAM2, THOC5, TNS2, TMPRSS3,
PTGER1, AP2B1, AP4E1, PTPRN, DLEU2, NDUFB7, CAMK2D, NPTXR, NDUFB1, SSTR4, MOG, GPR171, ZNF639, NT5M, CHAT, THRAP3, NUP210, PCBP2, TENT5C, CFAP70, RRAGD, INTS9, SMARCD3, LGALS14, RGN,
DPPA4, MARCHF3, TLR3, EN2, ROR2, SIRPB1, PFKFB2, PBLD, TAC1, CETN1, NASP, GRM6, ZIC4, CXCL5, NCAN, TNFRSF13B, AMELX, FBXL7, CYP2B7P, LLGL1, DOK1, RPRM, INCENP, RPA4, MEFV,
OR2H1, SPHK2, TMPRSS6, BPNT1, IFNW1, NDUFA9, PIGQ, ADCYAP1R1, LEFTY1, DGKI, RNASE3, BATF3, LPO, VENTX, COX5A, ZNHIT3, THBS4, ADGRF1, YPEL1, PGLYRP1, RAB3B, TG, SLC4A2, TYR, TP53BP1,
B3GAT1, RARB, KCNJ8, DIO2, EBP, SGCD, KCNMB1, DOCK10, EZH2, NID1, SSR2, SLC1A6, THOP1, CRBN, COL15A1, SLC7A2, SPDL1, SNRPC, MEP1B, HTR1A, APOF, LY6H, FUT7, SNAP25, ZNF384,
PDGFRB, PTPRJ, INSL4, CYSLTR2, GDF9, PCDH17, TEX261, DLG4, SRP14, CYP2W1, HIPK3, FOXG1, MMP27, NPY6RP, ARHGAP6, BICDL1, SYT11, PKN1, UPF1, FKBP11, DKK2, CALB2, NDOR1, HNRNPA3P1, PDPK1,
ARID5A, RANBP3, SYCP2, KCNH2, RHOT2, TNNT2, ABCA4, RUNX1T1, LPIN2, IFNA14, CRYBB1, SOCS1, SPART, ATP10A, MAP1B, DCLK1, SMARCD1, MAOB, TARBP2, ADAMTS5, DTNB, GPC5, ZP4, IL10RA, CYTIP,
NAP1L3, TAAR3P, SCLY, GGNBP2, RFXANK, BNC2, FGF9, H3C2, KCNH7, CD3E, NFATC1, CLCA1, DRC3, TBXAS1
